Gene list: ZNF341-AS1
Species: Homo sapiens
Database: Enrichr library lncHUB lncRNA Co-Expression
Set type: genes whose expression correlates most with the named gene across public RNA-seq samples
Resource: https://amp.pharm.mssm.edu/lnchub/

Genes (100):
ACTL10, ACTR5, ADCK5, ANAPC15, ANKRD22, ARFRP1, ARRDC1, AURKAIP1, BCL7C, BICDL2, BOLA2, BOLA2-SMG1P6, BOLA2B, BRMS1, C19orf33, C1orf159, CBLC, CCDC61, CHMP4B, CLMB, CLTB, CNFN, COMTD1, CRCT1, CYSRT1,
DSN1, DTX2, DYNLRB1, EDEM2, EIF2S2, EIF6, ELOB, FAHD2B, FAM110A, FAM178B, GSS, HRAS, KCNK6, KCNK7, LBHD1, LGALS7, LGALS9B, LGALS9C, LSMEM2, MED18, MKKS, MKRN2OS, MMP24OS, MROH6, MRPL52,
MRPS34, MRPS5, NAA10, NAPRT, OR6V1, PIGU, PKP3, PMFBP1, PPP1R14B, PPP4C, PSMC1, PTK6, PTTG2, PUSL1, PYCARD, RAB25, RAB5IF, RAD9A, RCE1, RHOD, RIN1, RNF223, ROMO1, S100A16, S100A7,
S100A7P3, S100A8, SAC3D1, SACK1C, SCAND1, SIRT7, SLA2, SLX1B, SMIM22, TGIF2-RAB5IF, TMEM160, TMEM265, TMEM54, TMSB10, TOP6BL, TP53AIP1, TRNAU1AP, TSPO, UBXN11, UQCC3, VAMP8, ZNF341, ZNF524, ZNF593, ZSWIM1
